Term: Usher syndrome
Species: Homo sapiens
Database: DISEASES (Jensen lab), knowledge channel; confidence from 1 to 5
Description: A syndrome characterized by a combination of hearing loss and visual impairment.
Identifier: DOID:0050439
Synonyms: dystrophia retinae pigmentosa dysostosis syndrome; Graefe Usher syndrome; Hallgren syndrome; retinitis pigmentosa and congenital deafness; Usher's syndrome
Parent terms: is a autosomal recessive disease; is a sensorineural hearing loss; is a retinitis pigmentosa; is a syndrome; is a Deaf-Blind Disorders

Genes annotated directly: confidence 5, MedlinePlus (7):
- PCDH15 (protocadherin related 15)
- WHRN (whirlin)
- CIB2 (calcium and integrin binding family member 2)
- USH1G (USH1 protein network component sans)
- MYO7A (myosin VIIA)
- HARS1 (histidyl-tRNA synthetase 1)
- USH1C (USH1 protein network component harmonin)

Genes annotated directly: confidence 5, MedlinePlus | confidence 4, UniProtKB-KW (4):
CLRN1 USH2A ADGRV1 CDH23
